Organism: Homo sapiens
Source: CellMarker 2.0
Tissue: Liver
Condition: normal

Marker genes (6):
- SEC11C (SEC11 homolog C, signal peptidase complex subunit): experiment (PMID 35440614)
- FFAR4 (free fatty acid receptor 4): experiment (PMID 35440614)
- SLC38A1 (solute carrier family 38 member 1): experiment (PMID 35440614)
- CD9 (CD9 molecule): experiment (PMID 35440614)
- RGS2 (regulator of G protein signaling 2): experiment (PMID 35440614)
- LEPR (leptin receptor): experiment (PMID 35440614)

Cell type: Delta cell, Liver
Cell Ontology: CL:0000173
Papers: Generation of human islet cell type-specific identity genesets. Nature communications 2022 (PMID 35440614)
